HIPK4 (homeodomain interacting protein kinase 4)
Homo sapiens, PTMsigDB

Category: kinase substrate sites from in vitro kinase-to-phosphosite screens

Substrates and sites (47):
- ACSS2 (acyl-CoA synthetase short chain family member 2): S30
- AKT1 (AKT serine/threonine kinase 1): S62
- BAG3 (BAG cochaperone 3): S134; S136
- BET1L (Bet1 golgi vesicular membrane trafficking protein like): S9
- C12orf57 (chromosome 12 open reading frame 57): S3
- CAMSAP2 (calmodulin regulated spectrin associated protein family member 2): S1286
- CAPN1 (calpain 1): S474
- CHERP (calcium homeostasis endoplasmic reticulum protein): S830
- CPSF7 (cleavage and polyadenylation specific factor 7): S196
- CTU2 (cytosolic thiouridylase subunit 2): S419
- CYBA (cytochrome b-245 alpha chain): S153
- DIABLO (diablo IAP-binding mitochondrial protein): S177
- FOXK2 (forkhead box K2): S398
- GATAD2A (GATA zinc finger domain containing 2A): S100
- GLCCI1 (glucocorticoid induced 1): S223
- GSPT1 (G1 to S phase transition 1): S62
- GSS (glutathione synthetase): S415
- HNRNPU (heterogeneous nuclear ribonucleoprotein U): S248
- KPNB1 (karyopherin subunit beta 1): S12
- LIMCH1 (LIM and calponin homology domains 1): S29
- M0QZM1: S165
- MAP7D1 (MAP7 domain containing 1): S329
- MPST (mercaptopyruvate sulfurtransferase): S15; S17
- MTDH (metadherin): S415
- NEK9 (NIMA related kinase 9): S855
- NUP153 (nucleoporin 153): S203
- OSTF1 (osteoclast stimulating factor 1): S202
- POLR1C (RNA polymerase I and III subunit C): S258
- PPP6R3 (protein phosphatase 6 regulatory subunit 3): S772
- PRKAA2 (protein kinase AMP-activated catalytic subunit alpha 2): S176
- PRP4K (pre-mRNA processing factor kinase PRP4K): S580
- RNASEH2A (ribonuclease H2 subunit A): S18
- RPAP3 (RNA polymerase II associated protein 3): T491
- RPL27 (ribosomal protein L27): S39
- RPS6KA3 (ribosomal protein S6 kinase A3): S715
- SCRIB (scribble planar cell polarity protein): S1448
- SRRM2 (serine/arginine repetitive matrix 2): S377; S1101; S1102
- SRSF6 (serine and arginine rich splicing factor 6): S303; S299
- STAT3 (signal transducer and activator of transcription 3): S691
- SUGP2 (SURP and G-patch domain containing 2): S93
- TRIM25 (tripartite motif containing 25): S100
- TRIM28 (tripartite motif containing 28): S417; S501
- TWF1 (twinfilin actin binding protein 1): S140; S142; S143
- TXLNG (taxilin gamma): S97
- VCPIP1 (valosin containing protein interacting protein 1): S747
- ZC3HAV1 (zinc finger CCCH-type containing, antiviral 1): T273
- ZC3HC1 (zinc finger C3HC-type containing 1): S344
